Gene group: Ras-like gtpase activating proteins (RASGAP-D)
Species: Drosophila melanogaster
Database: FlyBase gene groups
Identifier: FBgg0000334
Parent terms: subgroup of Ras gtpase activating proteins (RASGAP)

Members (6):
Nf1, Gapvd1, raskol, RasGAP1, vap, PlexA
